Mouse Motor Cortex-cluster-Sst+ Chodl+ GABAergic Neuron
Mus musculus, Enrichr library Azimuth 2023

Set type: marker genes of a cell type
Resource: https://azimuth.hubmapconsortium.org/

Genes (9):
Cacna2d3, Chodl, Galntl6, Grin3a, Mgat4c, Nxph1, Rgs6, Sox6, Synpr
